microRNA set: central region of growth cone
Species: Homo sapiens
Database: miEAA, miRPathDB GO Cellular component mature

microRNAs (1):
hsa-miR-100-5p
